# GTPase activity

Organism: Arabidopsis thaliana
Source: Gene Ontology annotations
Aspect: molecular function
Evidence codes: EXP inferred from experiment; IBA biological aspect of ancestor; IDA direct assay; IEA electronic annotation; IMP mutant phenotype; ISS sequence or structural similarity; TAS traceable author statement

Catalysis of the reaction: GTP + H2O = GDP + H+ + phosphate.

Genes annotated directly (47):
- ADL6 (dynamin-like protein 6): enables, IEA; IBA; ISS PMID:11449048
- AGB1 (GTP binding protein beta 1): enables, ISS PMID:11752377
- ARA-2 (Ras-related small GTP-binding family protein): enables, IDA PMID:8013629; IEA; IBA
- ARA4 (P-loop containing nucleoside triphosphate hydrolases superfamily protein): enables, IDA PMID:8013629; IEA; IBA
- ARA6 (Ras-related small GTP-binding family protein): enables, IDA PMID:11532937; IEA; IBA
- ARAC5 (RAC-like GTP binding protein 5): enables, IEA; IBA; ISS PMID:11387211
- ARC5 (P-loop containing nucleoside triphosphate hydrolases superfamily protein): enables, IDA PMID:32005784; IMP PMID:32005784; IEA; IBA
- ARF1A1C (Ras-related small GTP-binding family protein): enables, IEA; ISS
- AT1G03830 (guanylate-binding family protein): enables, IDA PMID:34040255; IEA; IBA
- AT1G10300 (Nucleolar GTP-binding protein): enables, IDA PMID:28835689; IBA; IEA
- AT1G48900 (Signal recognition particle, SRP54 subunit protein): contributes to, IBA | enables, IEA; ISS
- AT1G72660 (P-loop containing nucleoside triphosphate hydrolases superfamily protein): enables, IDA PMID:19460440; IEA
- AT1G72960 (Root hair defective 3 GTP-binding protein (RHD3)): enables, IBA; IEA
- AT3G22660 (rRNA processing protein-like protein): enables, IDA PMID:26163696
- AT4G39520 (GTP-binding protein-like protein): enables, IDA PMID:19460440; IEA
- AT5G46070 (Guanylate-binding family protein): enables, IDA PMID:34040255; IEA; IBA
- AT5G49500 (Signal recognition particle, SRP54 subunit protein): contributes to, IBA | enables, IEA; ISS
- ATHSRP54A (signal recognition particle 54 kDa subunit): contributes to, IBA | enables, IEA; ISS
- AtNug2 (GTP-binding family protein): enables, IDA PMID:21205822
- CPSRP54 (chloroplast signal recognition particle 54 kDa subunit): enables, EXP PMID:17475780; IEA
- DL1 (dynamin-like protein): enables, IDA PMID:15923323; EXP PMID:20171176; IEA; IBA
- DL3 (dynamin-like 3): enables, IEA; ISS; IBA; ISS PMID:10938838
- DRG1 (developmentally regulated G-protein 1): enables, IDA PMID:19460440; IEA; ISS PMID:10380799
- DRP3A (dynamin-related protein 3A): enables, IDA PMID:11706203; IEA; IBA
- EMB269 (GTP1/OBG family protein): enables, IDA PMID:19636801; IDA PMID:20408996; IEA; IBA
- EMB3129 (GTP-binding family protein): enables, IDA PMID:29038916; IBA
- FTSZ1-1 (homolog of bacterial cytokinesis Z-ring protein FTSZ 1-1): enables, IDA PMID:19925792; IDA PMID:20421292; IEA; IBA
- FTSZ2-1 (Tubulin/FtsZ family protein): enables, IDA PMID:19925792; IDA PMID:20421292; IEA; IBA
- GP ALPHA 1 (G protein alpha subunit 1): enables, IDA PMID:14500984; IDA PMID:15313574; IDA PMID:17951432; IEA
- LIP1: enables, IDA PMID:17683937; IEA; IBA
- MIRO2 (MIRO-related GTP-ase 2): enables, IDA PMID:16832621; IEA; IBA
- NIG (NSP (nuclear shuttle protein)-interacting GTPase): enables, IDA PMID:18489709
- NOA1 (P-loop containing nucleoside triphosphate hydrolases superfamily protein): enables, IDA PMID:18801746; IEA; IBA
- RAC3 (RAC-like 3): enables, IDA PMID:11387211; IEA; IBA
- RAN-1 (RAS-related nuclear protein-1): enables, IEA; IBA; ISS PMID:9025305
- RAN2 (RAS-related GTP-binding nuclear protein 2): enables, IEA; IBA; ISS PMID:9025305
- RAN3 (RAN GTPase 3): enables, IEA; IBA; ISS PMID:9025305
- RHD3 (Root hair defective 3 GTP-binding protein (RHD3)): enables, IBA; IEA
- RL2 (Root hair defective 3 GTP-binding protein (RHD3)): enables, IBA; IEA
- ROP1 (RHO-related protein from plants 1): enables, IEA; IBA; ISS PMID:9765526
- ROP10 (RHO-related protein from plants 10): enables, IEA; IBA; ISS PMID:12644670
- TOC159 (translocon at the outer envelope membrane of chloroplasts 159): enables, TAS PMID:18487635; IEA; IBA
- TOC33 (translocon at the outer envelope membrane of chloroplasts 33): enables, IDA PMID:12782294; IBA; IEA
- TOC34 (translocon at the outer envelope membrane of chloroplasts 34): enables, TAS PMID:18487635; IBA; IEA
- XLG1 (extra-large G-protein 1): enables, IDA PMID:22232549; IEA
- XLG2 (extra-large GTP-binding protein 2): enables, IDA PMID:22232549; IEA
- XLG3 (extra-large GTP-binding protein 3): enables, IDA PMID:22232549; IEA

Genes annotated directly: enables, IEA; IBA (86):
ARA7, ARAC1, ARAC9, ArRABA1h, AT1G07615, AT1G07920, AT1G07930, AT1G07940, AT1G08410, AT1G18070, AT1G45332, AT1G67460, AT2G27200, AT2G38840, AT2G45030, AT3G12915, AT3G22980, AT4G08190, AT4G30600, AT5G09910, AT5G25230, AT5G59840, AT5G60390, ATFP8, DRP3B,
DRP4C, DRP5A, emb1688, EMB2785, GB2, MEE5, MIRO1, MIRO3, QQT2, RA-5, RAB11c, RAB18, RAB1A, RAB1C, RAB6A, RAB8, RAB8C, RABA1b, RABA1c, RABA1d, RABA1e, RABA1f, RABA1g, RABA1i, RABA2b,
RABA2c, RABA2D, RABA3, RABA4a, RABA4B, RABA4C, RABA4D, RABA4E, RABA5a, RABA5b, RABA5d, RABA5E, RABA6a, RABA6b, RABB1a, RABB1C, RABC2A, RABC2b, RABE1c, RABE1e, RABH1a, RABH1c, RABH1d, RABH1e, RAC10,
RAC2, RAC6, RAN4, RHA1, ROP2, ROP9, SARA1A, SGP2, SVR3, TOC120, TOC132

Genes annotated directly: enables, IEA (65):
- AT2G27700 (eukaryotic translation initiation factor 2 family protein / eIF-2 family protein)
- TUB7 (tubulin beta-7 chain)
- ARLA1C (ADP-ribosylation factor-like A1C)
- GB1 (GTP-binding protein 1)
- AT5G65960 (GTP binding protein)
- ARFB1B (ADP-ribosylation factor B1B)
- SGP1 (Ras-related small GTP-binding family protein)
- FUG1 (Translation initiation factor 2, small GTP-binding protein)
- AT5G46025 (Ras-related small GTP-binding family protein)
- AT1G78010 (tRNA modification GTPase)
- EHD1 (EPS15 homology domain 1)
- TUB2 (tubulin beta chain 2)
- ARLA1A (ADP-ribosylation factor-like A1A)
- AT5G39900 (Small GTP-binding protein)
- AT1G21160 (eukaryotic translation initiation factor 2 (eIF-2) family protein)
- TUB8 (tubulin beta 8)
- AT4G11160 (Translation initiation factor 2, small GTP-binding protein)
- TUB3 (tubulin beta chain 3)
- TUB4 (tubulin beta chain 4)
- AT2G18720 (Translation elongation factor EF1A/initiation factor IF2gamma family protein)
- RABG3c (RAB GTPase homolog G3C)
- ARFB1A (ADP-ribosylation factor B1A)
- EIF2 GAMMA (eukaryotic translation initiation factor 2 gamma subunit)
- ARFC1 (ADP-ribosylation factor C1)
- UREG (urease accessory protein G)
- TTN5 (ADP-ribosylation factor family protein)
- RABG1 (RAB GTPase homolog G1)
- TUB1 (tubulin beta-1 chain)
- AT1G76720 (eukaryotic translation initiation factor 2 (eIF-2) family protein)
- ARFA1B (ADP-ribosylation factor A1B)
- DRP4A (Dynamin related protein 4A)
- RABE1b (RAB GTPase homolog E1B)
- ARFD1B (ADP-ribosylation factor D1B)
- RAB7B (RAB GTPase homolog G3F)
- ARF1
- AT5G57960 (GTP-binding protein, HflX)
- AT1G76820 (eukaryotic translation initiation factor 2 (eIF-2) family protein)
- ARLA1D (ADP-ribosylation factor-like A1D)
- ARFA1E (ADP-ribosylation factor A1E)
- AT4G18330 (Translation elongation factor EF1A/initiation factor IF2gamma family protein)
- AT5G08650 (Small GTP-binding protein)
- RABG3E (RAB GTPase homolog G3E)
- AT5G58370 (P-loop containing nucleoside triphosphate hydrolases superfamily protein)
- AT3G62560 (Ras-related small GTP-binding family protein)
- AT4G02930 (GTP binding Elongation factor Tu family protein)
- TUB6 (beta-6 tubulin)
- RABG3A (RAB GTPase homolog G3A)
- AT5G66970 (P-loop containing nucleoside triphosphate hydrolases superfamily protein)
- ARLA1B (ADP-ribosylation factor-like A1B)
- AT4G12790 (P-loop containing nucleoside triphosphate hydrolases superfamily protein)
- AT1G02620 (Ras-related small GTP-binding family protein)
- ARFD1A (ADP-ribosylation factor D1A)
- RABG3B (RAB GTPase homolog G3B)
- ARF3 (ADP-ribosylation factor 3)
- RABG3d (RAB GTPase homolog G3D)
- AT4G03156 (small GTPase-like protein)
- ARFA1D (Ras-related small GTP-binding family protein)
- TUB9 (tubulin beta-9 chain)
- ARFB1C (ADP-ribosylation factor B1C)
- EHD2 (EPS15 homology domain 2)
- ARFA1F (ADP-ribosylation factor A1F)
- RAB7A (RAB GTPase homolog 7A)
- AT1G76810 (eukaryotic translation initiation factor 2 (eIF-2) family protein)
- TUB5 (tubulin beta-5 chain)
- SCO1 (Translation elongation factor EFG/EF2 protein)

Genes annotated directly: enables, ISS (6):
TUA4, TUA6, TUA2, TUA3, TUA5, TUA1

Genes annotated directly: enables, IBA (23):
AT4G10650, AT1G33930, Toc90, PP2-A3, AT4G09940, AT1G50920, AT1G33890, AT1G06720, AT1G33880, AT4G09950, QQT1, AT1G33910, AT1G33970, AT4G09930, AT2G41670, AT4G15810, PDE318, AT1G33830, AIG1, AT1G33900, CPFTSY, AT1G33950, AT1G33870

Genes annotated directly: enables, IEA; ISS; IBA (8):
- LOS1 (Ribosomal protein S5/Elongation factor G/III/V family protein)
- DL1E (DYNAMIN-like 1E)
- SAR1B (secretion-associated RAS 1B)
- FTSZ2-2 (Tubulin/FtsZ family protein)
- DL1C (DYNAMIN-like 1C)
- DL1B (DYNAMIN-like 1B)
- DL1D (DYNAMIN-like 1D)
- SAR2 (secretion-associated RAS super family 2)

Identifier: GO:0003924
Parent terms: is a ribonucleoside triphosphate phosphatase activity
Child terms with annotated genes: G protein activity (22)
